STAM2 (Homo sapiens): relations recorded in curated interaction databases

STAM2 interacts with ABI2 (IntAct/BioGRID) [PMID 25416956, 29892012, 32296183]; ACTN1 (BioGRID) [PMID 22863883]; APBB2 (IntAct) [PMID 32814053]; ARRDC3 (IntAct/BioGRID) [PMID 25416956, 32296183]; ATXN1 (IntAct/BioGRID) [PMID 23275563, 32814053]; B3GAT1 (BioGRID) [PMID 34079125]; BET1 (IntAct/BioGRID) [PMID 29568061]; BSG (BioGRID) [PMID 34709727]; CAV1 (BioGRID) [PMID 34079125]; CBX5 (BioGRID) [PMID 15882967]; CCDC6 (BioGRID) [PMID 35384245]; CCNF (BioGRID) [PMID 36114006]; CCT5 (IntAct) [PMID 32814053]; CDC7 (IntAct/BioGRID) [PMID 32296183]; CFTR (IntAct) [PMID 36012204]; CLEC4D (BioGRID) [PMID 34709727]; COG7 (BioGRID) [PMID 26344197]; COL26A1 (IntAct) [PMID 32814053]; COPA (BioGRID) [PMID 35271311]; COPB2 (BioGRID) [PMID 35271311]; DAZAP2 (IntAct/BioGRID/HPRD) [PMID 16189514, 25416956, 32296183]; DCAF8 (BioGRID) [PMID 22863883]; DCTN1 (IntAct) [PMID 32814053]; DIRAS3 (BioGRID) [PMID 34079125]; DMWD (IntAct) [PMID 32814053].
STAM2 interacts with DNAJC5 (BioGRID) [PMID 33957083]; DPP4 (BioGRID) [PMID 34709727]; EBAG9 (BioGRID) [PMID 34079125]; EGFR (IntAct/BioGRID/HPRD) [PMID 11687594, 15212941, 17403676, 34761192, 35384245]; ENTREP1 (IntAct/BioGRID) [PMID 21516116, 25416956]; EPHA1 (BioGRID) [PMID 35831314]; EPHA2 (IntAct/BioGRID) [PMID 35384245]; EPHA3 (IntAct/BioGRID) [PMID 35384245]; EPHA4 (IntAct/BioGRID) [PMID 35384245]; EPHA5 (IntAct/BioGRID) [PMID 35384245]; EPHA6 (IntAct/BioGRID) [PMID 35384245]; EPHA7 (IntAct/BioGRID) [PMID 35384245]; EPHA8 (IntAct/BioGRID) [PMID 35384245]; EPS15 (BioGRID/HPRD) [PMID 12551915]; EZH2 (BioGRID) [PMID 27634302]; FAM50A (BioGRID) [PMID 35831314]; FANCA (IntAct) [PMID 31585087]; FBF1 (IntAct/BioGRID) [PMID 26638075]; FGFR1 (IntAct/BioGRID) [PMID 35384245]; FGFR2 (IntAct/BioGRID) [PMID 35384245]; FGFR3 (IntAct) [PMID 32814053]; FGFR4 (IntAct/BioGRID) [PMID 35384245]; FLOT1 (BioGRID) [PMID 34079125]; FURIN (BioGRID) [PMID 34709727]; GABPB1 (IntAct) [PMID 31585087].
STAM2 interacts with GJA1 (BioGRID) [PMID 34079125]; GJD3 (BioGRID) [PMID 34079125]; GNAQ (IntAct) [PMID 31585087]; GRM4 (IntAct) [PMID 31585087]; GRP (IntAct) [PMID 31585087]; GUCY2C (IntAct) [PMID 31585087]; HGS (IntAct/BioGRID/HPRD) [PMID 12551915, 13679051, 15113837, 16189514, 16429130, 20504764 and 3 more]; HNF4A (BIND) [PMID 14988562]; HRAS (IntAct) [PMID 32814053]; HSPA1A (BioGRID) [PMID 33961781]; HSPA1B (BioGRID) [PMID 33961781]; HSPA7 (BioGRID) [PMID 33961781]; HSPH1 (BioGRID) [PMID 35271311]; HTT (IntAct) [PMID 32814053]; IFITM1 (BioGRID) [PMID 34709727]; IFITM3 (BioGRID) [PMID 34709727]; IFNA1 (IntAct) [PMID 31585087]; IFNA13 (IntAct) [PMID 31585087]; IST1 (BioGRID) [PMID 35271311]; ITCH (BioGRID) [PMID 22275353]; JAK1 (IntAct/BioGRID/HPRD) [PMID 10899310, 10993906]; JAK2 (BioGRID/HPRD) [PMID 10899310]; JAK3 (BioGRID/HPRD) [PMID 10899310]; KBTBD4 (BioGRID) [PMID 33417871]; KCNE3 (BioGRID) [PMID 33961781].
STAM2 interacts with KCNJ2 (IntAct) [PMID 32541000]; KIF15 (BioGRID) [PMID 22863883]; KIF1B (IntAct) [PMID 32814053]; KIF2A (IntAct) [PMID 31585087]; KLHL42 (IntAct/BioGRID) [PMID 25416956, 32296183]; KRT8 (BioGRID) [PMID 22939629]; L3MBTL2 (IntAct/BioGRID/HPRD) [PMID 16189514, 32296183]; LAMP1 (IntAct/BioGRID) [PMID 29568061]; LAMTOR1 (BioGRID) [PMID 34079125]; LCP2 (IntAct/BioGRID) [PMID 17235283, 25416956, 32296183]; LITAF (IntAct/BioGRID) [PMID 25416956, 25910212, 31515488, 32296183]; LMNA (IntAct) [PMID 32814053]; MAP3K1 (BioGRID) [PMID 25260751]; MIB1 (BioGRID) [PMID 31462741]; MVB12A (BioGRID) [PMID 35271311]; NAA40 (BioGRID) [PMID 33916271]; NAPA (BioGRID) [PMID 22939629]; NRP1 (BioGRID) [PMID 34709727]; NTRK1 (IntAct/BioGRID) [PMID 35384245]; NTRK2 (IntAct/BioGRID) [PMID 35384245]; NTRK3 (IntAct/BioGRID) [PMID 35384245]; NUP58 (IntAct) [PMID 32814053]; OCLN (BioGRID) [PMID 34079125]; OFD1 (IntAct/BioGRID) [PMID 26638075]; PARP1 (BioGRID) [PMID 35271311].
STAM2 interacts with PCM1 (BioGRID) [PMID 35384245]; PDGFRA (IntAct/BioGRID) [PMID 35384245]; PDGFRB (IntAct/BioGRID) [PMID 35384245]; PHF10 (IntAct/BioGRID) [PMID 21988832]; PLEKHB2 (IntAct/BioGRID) [PMID 25416956, 32296183]; PPP1R13B (BioGRID) [PMID 26344197]; PRKN (IntAct/BioGRID) [PMID 32814053, 35256949, 35509820]; PRPS1 (IntAct) [PMID 32814053]; PTCH2 (BioGRID) [PMID 33961781]; PTPN1 (BioGRID) [PMID 20504764]; PTPN23 (BioGRID) [PMID 23477725, 26866605, 34761192]; PTPRN2 (IntAct/BioGRID) [PMID 27880917]; RET (IntAct/BioGRID) [PMID 35384245]; RHBDF2 (BioGRID) [PMID 31177093]; RHOB (BioGRID) [PMID 34079125]; RHOD (BioGRID) [PMID 31871319]; RHOF (BioGRID) [PMID 31871319]; RHOJ (BioGRID) [PMID 31871319]; RHOU (BioGRID) [PMID 31871319]; RIGI (BioGRID) [PMID 32513696]; RIN1 (IntAct/BioGRID) [PMID 17403676, 22976291]; RNF11 (BIND/IntAct/BioGRID/HPRD) [PMID 15231748, 23222715, 24377927, 32814053]; RPL19 (IntAct) [PMID 31585087]; RPL23A (IntAct) [PMID 31585087]; RPL24 (IntAct) [PMID 31585087].
STAM2 interacts with RPL27 (IntAct) [PMID 31585087]; RPL36 (IntAct) [PMID 31585087]; RPL7A (IntAct) [PMID 31585087]; RPL8 (IntAct) [PMID 31585087]; RPN2 (BioGRID) [PMID 36168628]; RPS15 (IntAct) [PMID 31585087]; RPS24 (IntAct) [PMID 31585087]; RPS6 (IntAct) [PMID 31585087]; RPS7 (IntAct) [PMID 31585087]; RPS8 (IntAct) [PMID 31585087]; RYK (IntAct/BioGRID) [PMID 35384245]; SEC13 (BioGRID) [PMID 19054391]; SEC31A (BioGRID) [PMID 19054391]; SF3A3 (BioGRID) [PMID 22863883]; SH2D4A (IntAct/BioGRID) [PMID 25416956]; SNCA (IntAct) [PMID 32814053]; SRP19 (BioGRID) [PMID 22863883]; STAM (BioGRID) [PMID 13679051, 33961781, 35271311]; STAMBP (IntAct/BioGRID/HPRD) [PMID 10899310, 16189514, 16730941, 19060904, 20159979, 27725184 and 1 more]; STX4 (BioGRID) [PMID 34079125]; STX6 (BioGRID) [PMID 34079125]; TGOLN2 (IntAct/BioGRID) [PMID 29568061]; TIMM8A (IntAct/BioGRID) [PMID 25416956, 25910212, 32296183]; TMEM17 (IntAct/BioGRID) [PMID 26638075]; TMEM216 (IntAct/BioGRID) [PMID 26638075].
STAM2 interacts with TMPRSS2 (BioGRID) [PMID 34709727]; TMT1A (BioGRID) [PMID 34079125]; TP53BP2 (BioGRID) [PMID 26344197]; TPTE (IntAct/BioGRID) [PMID 27880917]; TRIM67 (BioGRID) [PMID 36215168]; TSG101 (BioGRID) [PMID 26344197, 35271311]; TYK2 (BioGRID/HPRD) [PMID 10899310]; UBA1 (IntAct) [PMID 25260751]; UBB (IntAct) [PMID 32814053]; UBC (IntAct/BioGRID) [PMID 12750381, 18626516, 20504764, 21121635, 22841719, 26601948 and 4 more]; UBE2D1 (BioGRID) [PMID 17588522]; UBE2D2 (BioGRID) [PMID 17588522]; UBE2D3 (BioGRID) [PMID 17588522]; UBE2H (BioGRID) [PMID 17588522]; UBE2N (IntAct) [PMID 25260751]; UBE2V1 (IntAct) [PMID 25260751]; UBQLN1 (IntAct/BioGRID) [PMID 16159959, 32296183]; UBQLN2 (IntAct/BioGRID) [PMID 32296183, 33277362]; UBQLN4 (IntAct/BioGRID/HPRD) [PMID 16713569]; USP8 (BioGRID/HPRD) [PMID 10982817, 13129930, 20736164, 29604273]; VCP (BioGRID) [PMID 22863883]; VPS37C (IntAct/BioGRID) [PMID 25416956, 32296183]; WFS1 (IntAct) [PMID 32814053]; XPO1 (BioGRID) [PMID 26673895]; XRN1 (BIND/IntAct/BioGRID/HPRD) [PMID 15231747].
STAM2 interacts with YWHAG (IntAct/BioGRID) [PMID 36931259]; YWHAH (IntAct/BioGRID) [PMID 36931259]; YWHAQ (IntAct/BioGRID) [PMID 36931259]; ZC3H10 (IntAct/BioGRID) [PMID 32296183]; ZFPL1 (BioGRID) [PMID 34079125]; ZFYVE16 (BioGRID) [PMID 34761192]; ZFYVE9 (BioGRID) [PMID 23222715].
STAM2 is in a complex with EGFR (CORUM) [PMID 17403676]; HGS (IntAct/CORUM) [PMID 14681455, 17403676, 19278655]; RIN1 (CORUM) [PMID 17403676].